# CARCINOMA OF VULVA

Organism: Homo sapiens
Source: Enrichr library DisGeNET
Set type: genes associated with a disease
Resource: https://www.disgenet.org

Genes (43):
- CDKN2A (cyclin dependent kinase inhibitor 2A)
- ROCK1 (Rho associated coiled-coil containing protein kinase 1)
- CLDN1 (claudin 1)
- PRSS55 (serine protease 55)
- NOS3 (nitric oxide synthase 3)
- IL1A (interleukin 1 alpha)
- CRISP2 (cysteine rich secretory protein 2)
- GSTM1 (glutathione S-transferase mu 1)
- CA12 (carbonic anhydrase 12)
- CLDN7 (claudin 7)
- IL10 (interleukin 10)
- WRN (WRN RecQ like helicase)
- IL2 (interleukin 2)
- EGFR (epidermal growth factor receptor)
- CDKN2B (cyclin dependent kinase inhibitor 2B)
- TNF (tumor necrosis factor)
- GSTM2 (glutathione S-transferase mu 2)
- CLDN5 (claudin 5)
- PTEN (phosphatase and tensin homolog)
- CCNB1 (cyclin B1)
- CD83 (CD83 molecule)
- CYP2D6 (cytochrome P450 family 2 subfamily D member 6 (gene/pseudogene))
- CLDN3 (claudin 3)
- LTA (lymphotoxin alpha)
- RB1 (RB transcriptional corepressor 1)
- EBI3 (Epstein-Barr virus induced 3)
- IL18R1 (interleukin 18 receptor 1)
- IL1RN (interleukin 1 receptor antagonist)
- EGF (epidermal growth factor)
- LINC01191 (long independently transcribed non-coding RNA 1191)
- PDXP (pyridoxal phosphatase)
- CD44 (CD44 molecule (IN blood group))
- PTGS2 (prostaglandin-endoperoxide synthase 2)
- IL1B (interleukin 1 beta)
- SPZ1 (spermatogenic leucine zipper 1)
- CA9 (carbonic anhydrase 9)
- THBS1 (thrombospondin 1)
- CDK1 (cyclin dependent kinase 1)
- KIT (KIT proto-oncogene, receptor tyrosine kinase)
- CCND1 (cyclin D1)
- ICOS (inducible T cell costimulator)
- TP53 (tumor protein p53)
- JUP (junction plakoglobin)
